Gene list: Cataract
Species: Homo sapiens
Database: Harmonizome dataset CTD Gene-Disease Associations
Description: Partial or complete opacity of the crystalline lens of one or both eyes that decreases visual acuity and eventually results in blindness. Some cataracts appear in infancy or in childhood, but most develop in older individuals. (Sternberg Diagnostic Surgical Pathology, 3rd ed.). Partial or complete opacity of the crystalline lens of one or both eyes that decreases visual acuity and eventually results in blindness. Some cataracts appear in infancy or in childhood, but most develop in older individuals. (Sternberg Diagnostic Surgical Pathology, 3rd ed.)|Partial or complete opacity on or in the lens or capsule of one or both eyes, impairing vision or causing blindness. The many kinds of cataract are classified by their morphology (size, shape, location) or etiology (cause and time of occurrence). (Dorland, 27th ed) (Experimental Factor Ontology, EFO_0001059)
Link: http://ctdbase.org/detail.go?type=disease&acc=MESH:D002386
Set type: disease
Association: gene-disease associations by manual literature curation
Measurement: association by literature curation

Genes (876):
GALK1, CRYGD, NDRG2, CRYAA, CRYBB1, MIP, PITX3, ATM, LIM2, ERCC6, SLC4A4, CRYAB, COL2A1, CRYGC, GJA8, TDRD7, ATP2B1, AKR1B1, VIM, CRYGS, CAT, AKT1, BAX, BCL2, MAPK1,
VEGFA, HMOX1, CASP3, NOS2, GSR, IL1B, SOD2, CASP8, DDIT3, NQO1, SOD1, RELA, IL6, APP, HSPD1, ACTA2, FOS, PARP1, TP53, TNF, MAPK3, HSPA5, TGFB1, PTGS2, IFNG,
GPX1, GFAP, CASP9, MAPK8, CDKN1A, HIF1A, JUN, EGR1, CCL2, NFKB1, NFKBIA, GSTP1, NOS3, MMP2, UCP2, PPARGC1A, HSPB1, MMP9, CASP7, NES, NR3C1, PPARA, EIF4EBP1, FN1, ABCC3,
TFRC, CDK1, PCNA, DUSP1, GSK3B, LEP, ATP5F1B, IGF1, MYC, MAPK9, GH1, MKI67, IL4, VCAM1, HSPA8, MAPK14, PRDX6, SYP, GAPDH, BAD, ALB, ALDH1A1, PPARG, EDN1, HSPA9,
FASN, PRKCD, TNFSF10, BCL2L1, COL4A1, SRM, AGT, ICAM1, ACO2, EGFR, CCNB1, CYP2E1, CCND1, CXCL8, FOXO1, GSTM1, GDF15, GCLC, SERPINE1, OLR1, STAT1, XBP1, STAT3, SP1, CEBPB,
TF, ODC1, TIMP2, SPP1, TIMP1, PRDX2, MPO, SQSTM1, GADD45G, BIRC5, ALDH2, LHB, MAFF, ABCB1, NOS1, IVNS1ABP, MT1A, CCNA2, SMAD3, NFE2L2, BBC3, COL1A1, TXNRD1, VDAC1, EPHX1,
CDK2, PRKCA, IL12B, MAP2K2, PRDX1, DNMT1, CYCS, NGF, SRXN1, PLK1, ANXA3, CYP1A1, MMP1, COL3A1, SLC2A4, CREB1, APOA1, CKB, SMAD2, NAP1L1, SNCA, PDGFRA, IL2, ENO1, CYP1A2,
TRIB3, GGT1, BTG2, GPX4, ATF4, IL10, GPT, CAV1, MDM2, OAT, RPSA, MMP3, WTAP, HSPA1A, CTSD, AGER, HSP90AA1, CDKN1B, LOX, CHAC1, ACHE, CALR, PCK2, ATP2A2, LDHA,
RB1, KDR, PKM, RBPMS, MTOR, ITGB1, TNFRSF11B, CBS, GPX2, EPO, PTK2, CYBA, LDHB, SERPINH1, FSHB, MAP2K1, SLC2A1, TXN, UCHL1, CCN2, JAK1, MAP3K5, FAS, ABCC1, CCNB2,
POMC, AFP, TOP2A, H2AX, PLAT, SLC11A2, SERPINB2, APOE, EEF1G, GJA1, CLU, WIPI1, SOCS3, CTNNB1, FOXA2, MTR, MCAM, SREBF1, MMP13, PCK1, HMGB2, CCND2, XIAP, OCLN, MIR34A,
ACTB, ABCG2, HMOX2, AK4, TFF2, CD14, GADD45A, ARHGDIA, PLOD2, CD44, PGK1, IGF1R, DDIT4, PRKCQ, MBP, FABP4, POR, NRG1, PPIA, CXCL10, FLT1, AQP1, TK1, CASP12, SCD,
AIFM1, MYH6, WNT5A, SDHB, CSTF3, BMP4, SOD3, ALAD, CASP1, RHBG, EGF, ABCC2, PDK4, ITGA5, TJP1, PDGFA, NREP, FOLR1, CSE1L, PIR, HMGCR, KIF23, RBP4, CYP1B1, LGALS3,
CYC1, RAF1, HBEGF, MSH6, CTSS, ATP5PD, AR, TGFBR2, ATF3, ARG1, BNIP3, TUBB, CPT2, EIF2A, PSEN1, RGS2, RUNX2, TRIM36, CASP6, S100A8, NME1, EIF3A, GSTM2, SRC, DSC2,
RPS3A, OGA, CYBB, SPSB1, ACACA, APOB, ABL1, GAS6, BHMT, DKK1, BCL2L11, KEAP1, ASNS, ACSL1, ACO1, CD36, IER3, CLDN1, ANGPTL4, IRS1, G6PD, TXNIP, KRT8, ATP1B3, PALLD,
VDAC2, ANXA1, TLR4, MMP12, PMP22, MGST1, LAMC1, MT3, GPX3, EPOR, PIGA, CCT2, HRAS, MB, NPHS1, NDRG1, RALGAPA1, ANGPT2, PHB1, UNG, GLO1, MDK, SGK1, IKBKB, F3,
EPAS1, PSMA1, ESR1, PDSS1, CTSB, LCN2, TMEM97, GAD1, MGMT, LPL, SNRPA, P2RY6, ALDH7A1, ID2, UGT1A6, CPT1A, PC, PMAIP1, SCARB1, FTL, IFRD1, B2M, MACROH2A1, NOX4, NRP1,
UBE2C, ADD3, LMNA, GEM, DNAJB5, NPHS2, EIF2AK3, GSS, AURKA, LIPE, NOL3, CDKN1C, MFN2, CYP7A1, COL1A2, AURKB, COL11A1, F2R, FOXJ1, GLUD1, MAFG, ALAS1, PDIA3, AQP3, XRCC5,
GCLM, PLAU, P2RX2, RPS5, MATN2, COX4I1, MCM10, ABCC4, FOXO3, FDFT1, SHC1, DGAT1, MDH1, ABCF2, TIMM17A, EGR2, IRF1, FHL2, NR4A1, ARL4C, SPARC, KDM6B, ADRB2, MT2A, CREBBP,
AQP4, SIRT1, LAMB2, MRPL12, BIRC3, TGIF1, PIK3R1, LDLR, BDNF, PLA2G7, MTHFD2, PDGFRB, ATG7, CRYM, CEBPD, GLS, CYP4A11, MLXIPL, ATRX, PRDX3, GSTT1, MVD, CHAT, FKBP4, GBP2,
GATA4, COX17, CCL5, CRP, ACTG1, FUBP1, CDKN2A, EPHX2, THBS1, CLIP1, APOM, ETFDH, PDIA4, DES, JUNB, CFTR, RAC1, PRKCZ, MAP2, SLC19A1, SMAD7, ANXA5, FLNC, PTEN, DUSP6,
ARC, RAD50, EMP1, BNIP3L, TGM2, CCNG1, UCP1, SPHK1, BIRC2, ID1, CAPN2, MME, CFLAR, EMP2, ACAA2, HAMP, TPM3, CCN1, HSPA2, PLPP3, CCND3, AK3, RUNX3, PTK2B, DDIT4L,
CKS2, IRS2, CALM1, CRIP2, ACAA1, TWF2, NUSAP1, BAK1, ME1, BUB1, S100B, CDC42, GUSB, ERN1, ADIPOQ, HSP90B1, ETFB, ALPL, MT-CO1, MAP2K6, CDKN2C, STAR, SELE, FLNB, ATF1,
GPC1, DLAT, NCF1, ATP1B1, NT5DC2, GLDC, TPI1, PGRMC1, RAMP2, NME2, GSTA1, E2F1, VLDLR, PPP1R10, ISYNA1, LOXL1, HGF, GSTM3, GCK, HSF1, KLF9, GHR, TXNRD2, LOXL2, CYP3A4,
ENC1, IGFBP2, S100A4, PNRC1, LAMA5, TSHB, SLCO4C1, HOXB6, NTRK2, SART1, PRMT7, KDM5A, BID, ZBTB16, ASPH, BECN1, ELOVL6, LIF, TSC22D3, SELENOP, H1-0, TUBA4A, BOLA2, ATF2, CDC6,
RBM3, RPS6KB1, AHR, CITED2, ARG2, DLD, NR2F1, PSMC4, AXIN1, NTN4, MSMO1, LGALS1, TCEAL8, HNRNPH3, DHCR7, ABHD11, FAT1, NOLC1, CP, DIO2, EIF2S1, ACADM, WARS1, ATP6V0E2, SRSF1,
ITGB5, MXRA8, PLEK2, GOT1, MTMR4, ATP6V0A1, ABCB11, INSR, TNFRSF12A, TSC22D1, IL1A, WDR12, CLINT1, PPARGC1B, BGLAP, GSTA4, TYMS, CASP4, TAGLN, SFTPB, OGDH, INSIG2, FOSB, CEBPA, RUVBL2,
STAT6, SLC25A4, ADH1A, TPM1, NHERF1, S100G, PTMA, AXL, SULT2A1, SLC2A2, H1-2, ABCA1, COMT, ERP29, LTB, PARK7, IGFBP5, KDM1A, SNRPD1, MIF, CENPE, BCAT1, RTN4, CEBPG, PFKP,
TUBB6, RRAD, AIMP1, FABP7, CCL20, TRH, FGF21, UQCRB, EGLN3, FHL1, SCLY, CCDC80, ARHGAP22, SEPHS1, LAMC2, ETS2, TBC1D4, VCL, PRKCE, CXCL2, RGS16, POU5F1, AKAP12, TIMP3, PRKCB,
RAD51, STMN1, PTER, TAP1, CCNA1, MCM7, PON1, HSD11B2, CDC20, APAF1, ALOX5AP, SPTBN1, ATP5F1A, RARA, RHOA, NNAT, LPCAT1, COMTD1, LPP, APEX1, ARNT, ID3, DHRS3, ALDH6A1, TOM1L2,
BMP7, ADA, DBI, SFN, PON2, EIF5, GATM, H2BC4, PITPNC1, PYCR1, PXMP2, XDH, FGF2, SLC12A2, GLRX, PBK, FASLG, TPP2, PLA2G5, SIRT3, CFL1, NEDD9, SLC1A3, LITAF, AQP9,
TSHZ1, CBR3, EFNA1, DGAT2, FOXN3, SLC4A7, PLAC8, POLD4, GALM, HINT1, ABCC6, YY1, FBXO32, CTSC, LMNB1, PDLIM2, EDN2, CUX1, FLOT1, PGM3, APC, HERPUD1, CD83, FYN, MMP7,
STC2, OAS1, ABLIM1, PRKAR1A, LBH, PPP1R15A, TAT, NPY, EIF4E, HSD17B2, AKT2, EDNRB, HSPA1B, TGFB2, BRCA1, CRY1, P4HA2, SLC16A7, ATF6, ACTR3, TMPO, ERBB3, DNMT3B, UBE2D2, CDK4,
IL11, VDR, FOSL2, CYP2B6, MAOA, DUSP5, TH, CDK5R1, CDH1, CLGN, UBE2N, LIMA1, CD52, GLB1, TGFBI, CNR1, THBD, GATA3, P2RX4, RCAN2, PDP1, DPYSL3, TCF3, NUPR1, TGFBR1,
MYLK, SLC30A1, AGTR1, DNMT3A, KLF10, PKLR, EEF1A1, IL17RB, GJB1, PER2, PHGDH, VAT1, LTBP1, FXYD5, NCF2, MCM4, ECH1, STK17B, RIOK3, ARF1, MYO5A, RPS7, GART, PDK1, DPP4,
SLC7A5, ALDH3A1, LEPR, MAPT, HMGCS1, EIF4G2, BMP1, FCGR2A, BIN1, SFXN1, GDF10, CCL3, EMC3, SERGEF, KRT19, PIK3CA, CADM1, FABP5, ABHD4, SLC46A1, PRL, TNNC1, TGFB1I1, ITGA3, HSPB6,
ESR2
